maintenance of location in cell
Homo sapiens, miEAA, miRPathDB GO Biological process mature

microRNAs (11):
hsa-miR-18a-5p, hsa-miR-92b-3p, hsa-miR-517b-3p, hsa-miR-92a-3p, hsa-miR-517a-3p, hsa-miR-155-5p, hsa-miR-223-3p, hsa-miR-222-3p, hsa-miR-1-3p, hsa-miR-199a-5p, hsa-miR-517c-3p
